Gene set: cerebral palsy
Species: Homo sapiens
Database: Harmonizome dataset GAD Gene-Disease Associations
Description: A brain disease that is caused by damage to the motor control centers of the developing brain during pregnancy, during childbirth or after birth, which affects muscle movement and balance. (Human Disease Ontology, DOID_1969)
Set type: disease
Association: gene-disease associations curated from genetic association studies
Measurement: genetic association by data aggregation from genome-wide association and other genetic association studies

Genes (34):
IL1B, IL6, MBL2, PLAT, ANXA5, SELE, F7, ADD1, PROCR, TLR4, LTA, THBD, SERPINB2, TFPI, F5, ITGB3, AGT, MMP3, NPPA, F2, SERPINE1, APOE, GNB3, MTHFR, IL10,
CXCL8, PTGS2, SCNN1A, TNF, FGB, AGTR1, CBS, ADRB2, NOS3
